Organism: Homo sapiens
Source: DSigDB
Evidence: text mining of abstracts

Genes named with it (3):
- FAAH (fatty acid amide hydrolase): PMID 23654226, 21365225, 22877990, 21502526, 23425199, 22465182
- GJA1 (gap junction protein alpha 1): PMID 23076176, 23076176, 21820587, 21820587, 24145807, 23744108
- GJB1 (gap junction protein beta 1): PMID 21543001, 21687945, 23747833, 24145807, 22445976

Compound: Oleamide
